# Nystagmus 4 congenital autosomal dominant

Organism: Homo sapiens
Source: Enrichr library Rare Diseases AutoRIF ARCHS4 Predictions
Set type: genes associated with a disease
Resource: https://amp.pharm.mssm.edu/geneshot/

Genes (200):
NPTXR, SV2B, DLG2, PVALB, CNKSR2, PNMA8B, SPTBN4, NCDN, NGEF, KCTD8, KCNJ9, SNAP91, RASGRF1, FRMPD4, ALDOC, DNAJC6, CLIP3, SCAMP5, JPH3, HPCAL4, PACSIN1, NAP1L2, KCNT1, TEF, TMOD2,
VAMP2, RP5-1187M17.10, NDRG4, SLC12A5, CABP1, CPLX1, GNG13, KCNIP4, KIAA1549L, NCS1, GPRC5B, TUBB4A, THY1, KCNAB1, KCNS1, CLCN4, DIRAS2, GRIN1, CLEC2L, CALM1, ATP2B3, SLC4A10, CAMK2B, PTGDS, TMEM130,
KIF1A, KCNMA1, NPTX1, HS6ST3, NRGN, VSNL1, DYNC1I1, BTBD8, CALB1, CA8, SLC6A17, DOCK3, GNAO1, FBXL16, AK5, CALM3, KIF5A, MTURN, PCP4, ADAM11, GABRG2, BRSK1, TRPC3, KCNC1, PAQR6,
ZNF365, NR1D1, ATP1A3, LYNX1, RGS7BP, PRKAR1B, ST8SIA3, MGARP, HTR5A, SYT1, SLC22A17, HCN1, DNM3, SLC1A2, KCNJ4, TMEM151B, MAPK8IP2, GABBR1, NECAB1, PCLO, UNC13A, SLC8A2, KCNC2, C11orf87, AJAP1,
B3GAT1, SLC24A2, PCP2, RAP1GAP, SH3GL2, WSCD2, CNTNAP1, ATP1B1, CREG2, ACSL6, HPCA, KNDC1, PRKCG, OLFM1, TPPP, SYNPR, PHYHIP, CEND1, SNAP25, GABRD, MYOC, HAPLN4, SLC17A7, SULT4A1, DLG4,
SYT7, CACNA1G, LGI3, SNCB, GABRA1, SYNGR1, PCDHGC5, PLPPR4, ADAM22, SPRYD3, BSN, SNCG, TSPAN7, ATP2B2, RAB3A, GABBR2, PREPL, CDK5R2, DNM1, IDS, EPB41L1, CPLX2, NAPB, FAIM2, SYP,
STX1B, STXBP1, GABRB2, SYN1, MICU3, CCK, TOMM70, RAPGEF4, CADM2, CAMK2N1, GRIN2A, CHRM1, YWHAH, ABCC8, CPNE6, ASPNAT, SCN8A, SYN2, PEX5L, GALNT17, SLC25A23, LCNL1, STX1A, DLGAP1, PSD,
MAP1A, PHF24, GLRB, GRID2, FAM163B, SMIM43, GABRA4, SLC6A7, RPH3A, PRRT1, SCN2B, RIMS3, IQSEC3, SNPH, PPP2R2C, CADM3, SERPINI1, ETNPPL, LONRF2, CA11, KCNA1, CAMK2A, CPE, KCNA2, RUNDC3A
